# gephyrin clustering involved in postsynaptic density assembly

Organism: Sus scrofa
Source: Gene Ontology annotations
Aspect: biological process
Evidence codes: IBA biological aspect of ancestor

The clustering process in which gephyrin molecules are localized to distinct domains in the postsynaptic density as part of postsynaptic density assembly. Gephyrin is a component of the postsynaptic protein network of inhibitory synapses.

Genes annotated directly (3):
- NRXN3 (neurexin 3): involved in, IBA
- NRXN1 (neurexin 1): involved in, IBA
- A0A287A4G3: involved in, IBA

Identifier: GO:0097116
Parent terms: is a protein localization to synapse; part of postsynaptic density assembly
